Organism: Homo sapiens
Source: GenCC gene-disease validity submissions

Genes (1):
- IGHMBP2 (immunoglobulin mu DNA binding protein 2): definitive (autosomal recessive, Ambry Genetics); strong (autosomal recessive, Genomics England PanelApp); strong (autosomal recessive, Labcorp Genetics (formerly Invitae)) PMID:14681881 PMID:15269181; supportive (autosomal recessive, Orphanet) PMID:11528396; 1 more

Disease: autosomal recessive distal spinal muscular atrophy 1
Identifier: MONDO:0011436
